giant axonal neuropathy 1
Homo sapiens, GenCC gene-disease validity submissions

Identifier: MONDO:0009749

Genes (1):
- GAN (gigaxonin): definitive (autosomal recessive, ClinGen) PMID:11062483 PMID:12655563; strong (autosomal recessive, Labcorp Genetics (formerly Invitae)) PMID:11053687 PMID:12655563; supportive (autosomal recessive, Orphanet) PMID:20301315; definitive (autosomal recessive, G2P) PMID:11062483 PMID:19231187; 1 more
